# FAM189B

Organism: Homo sapiens
Source: Enrichr library BioPlex 2017
Set type: proteins that physically interact with the named protein or belong to its complex
Resource: http://bioplex.hms.harvard.edu/

Genes (73):
ABCD4, ABRAXAS2, ACP2, ADGRL1, AMFR, ANKRD13A, ANKRD13D, BABAM1, BABAM2, BAG3, BTN2A2, CAPN15, CD79B, CHRND, CLEC2D, COLEC12, CTDNEP1, CUEDC1, DHRS7, EDA, ENTREP1, FNDC3B, FSHR, GP1BB, GPR21,
HECW1, HECW2, HERC3, HERC4, ITCH, KCNS3, KCNT2, KLRG2, LMBR1, LRP10, LRP12, MPPE1, NEDD4, NEDD4L, NPLOC4, PCDHGA5, PCNX3, PDE3B, PDZD8, PIGA, RABGEF1, RHBDD1, RHBDD3, RNF111, SLC12A4,
SLC27A3, SLC30A1, SLC47A1, SMO, SMPD2, SPINT2, ST7, ST7L, TEX28, TMEM179B, TMEM9B, TRIM32, TRIP10, TSPAN17, TSPAN3, UBXN7, UFD1, UTRN, VCP, WWOX, WWP1, ZFTRAF1, ZNRF4
